PHOX2B (paired like homeobox 2B) (part 1 of 2)
Homo sapiens, TFLink, small- and large-scale evidence

Targets (3936):
OPRM1, PSMB7, DMGDH, DNAH9, SCML4, RAD21, YIPF5, CYRIB, SGCE, PKM, ULK2, TGS1, ADCY2, KAT6B, DUSP16, IFT57, PRKRA, MAPK14, NR2F1, MINDY2, IFT81, TMEM94, CDC40, SZRD1, MSX2,
SAP30, RFX4, ADPRS, LVRN, RBM25, BNIP2, SMUG1, GARS1, EIF2S3, SLC39A11, METTL21A, CCDC18, MKLN1, LRRC49, ABCA4, RHOV, KCNJ12, APPL2, MYL11, CYP2R1, FBXL8, DOCK7, TRIM24, GNGT1, ODF2L,
RNF185, SUCNR1, USP39, RAB21, MAK, BRD3, ZNF529, SPATS2L, NAV2, NOL6, POLR2E, NXPE1, CCDC88A, AKAP6, P3R3URF-PIK3R3, USP12, REPS1, HYDIN, AUTS2, FMO1, TAF4B, CCDC200, WDR86, UBE2B, HEXIM1,
APEH, MAP1LC3B, FBXO45, CYB561, BFAR, ATP6V1G2-DDX39B, OSTC, SPATA7, TWF1, H2BC18, TBC1D15, AP5M1, TMEM126B, SOX9, NT5C2, DROSHA, CFH, NFIB, CSPP1, SHOC2, ARB2A, CCDC198, HSD17B11, ARHGAP21, TPPP3,
RGS7BP, ZNF688, TMPRSS15, HIVEP3, SMNDC1, IFT88, FGFR2, PLEKHH1, PTBP2, TSPAN19, RNF149, PTPN9, OR5D18, LMO7, GABBR2, PBX1, APBA1, APP, BPNT1, DOCK10, CACYBP, DNAAF5, ZNF148, EEF1E1, RSPRY1,
TERF2IP, LINS1, RBFOX1, TMEM209, ADAMTS9, PCDH15, NRDC, BBX, MFAP4, LCP1, TBC1D10B, CPLANE1, NFKB1, ABCA12, ARMC9, ZNF646, LMAN2L, PIGN, SKIL, HTR3B, CACUL1, INTS7, SSBP1, TTC39A, MSH2,
MED16, TBC1D9, SETDB2, RAB6A, SLC14A2, SNRNP35, EYA1, COPZ1, ALG13, FLRT2, TMEM201, THOC5, TLE1, KMO, EEF1E1-BLOC1S5, FAN1, HMGCR, TBC1D2B, FASTKD4, RRM2B, TRMT1, LTBP1, CYBC1, SLC26A5, FA2H,
CEP135, PTPRZ1, ANAPC5, C10orf90, MEIS2, LBR, ELF1, TUBG1, BAZ1A, NEXN, PRR23A, SPATS1, SNIP1, BRIP1, CNRIP1, C1orf216, CPS1, KAT2B, UACA, FLNA, MAT2A, TBPL1, TPX2, SNRPG, RHOF,
TSC1, OXA1L, LINC02898, POLB, NEUROG2, CRABP1, ZNF281, FMN2, ZGRF1, HIGD2B, KCNMA1, VARS2, B2M, PRUNE2, AFG2B, IRX4, DOCK2, IFNA21, ESRRB, NTMT1, DGUOK, IFT70B, ZNF438, LYRM9, PSTPIP1,
MALSU1, EPAS1, COPS7B, ZNF550, COL11A1, NFASC, PLXDC1, ANP32E, ESYT2, TBC1D20, CBX5, SI, CBLN2, SULT2B1, PAN3, SLF1, HSPA1A, SLC39A6, CHCHD3, FBXL17, LARP4, EOMES, ADK, UBE3A, ADA2,
PCDHGA10, LYSMD4, OR5L2, MORF4L1, SIAH3, ZAR1, SPSB4, ENGASE, CDH12, TMCC3, OTULIN, SLC38A6, TMEM91, ARHGEF28, LPCAT3, TMC3, ACBD4, SPRY2, NLRX1, ENC1, ITGA4, SLC11A2, MED17, MACF1, RAB37,
ITLN2, KIDINS220, FANCM, EDEM2, FDXR, MYO9A, ZNF518A, H4C1, SALL1, POLN, ZNF268, CDCA7L, ALG10, EXPH5, FNDC4, NUP88, EGFR, ERC1, EMX2, SRSF4, CLDN10, LIMCH1, SRSF7, DNAH8, ABRACL,
HDIP1, RPGRIP1, SPATA6, AGBL5, CFAP91, GON4L, FERMT2, TRPV2, RMP64, ZNF622, NENF, COP1, ZC3H14, SLC17A6, MMRN1, CYTH1, MAZ, EIF3E, ANO10, ARPC2, CNGB1, ZNF225, AKAP8L, PEX6, ATP10B,
CAMKMT, KDM4B, DCAF16, TAX1BP1, TBC1D8B, RHOBTB2, ZMYM6, PTPRK, MYO18B, NALCN, UBE2D3, DCLK3, TSHZ2, ZNF304, TOP6BL, RMDN2, PRKAG2, METTL25B, ZSWIM3, LDHB, DYTN, SCN2A, MTHFD2L, TMEM70, TRBV14,
IGDCC3, CMC4, KIAA1217, FOXJ3, TMX1, TMEM60, FBXO42, ZNF407, B3GNT4, TIMM10, FAM107B, HIP1, TRPM4, LRRC43, NXPH1, DBR1, TRMU, STK35, LDLRAD3, DEDD, SEMA5B, TAF2, DCAKD, TRPA1, GLIPR1L1,
VSNL1, ZDHHC6, GCLC, ARMH4, PBLD, LZTFL1, UBR5, MED19, LMAN1L, TSHR, ELMO2, ZNF510, MGST3, NAP1L1, DLEU1, OSBPL8, TADA1, RSRP1, SH3RF1, EPHX1, NRBP1, RIC8B, CDH8, JAZF1, WDR70,
YTHDC1, OSMR, SHD, TAS2R19, ARHGEF12, APOOL, TGFBR3, NPVF, KCTD3, COPS5, ZNF736, ABCC5, UGGT2, KIAA0513, FEN1, SLC25A25, FNTA, SMG8, BIRC3, AHI1, WDR20, RAB9B, PCSK5, IDH3A, SMYD3,
SPAG17, PRRX1, ZEB1, CHTOP, SCAMP1, GPR35, AP1G1, SCAND1, ATP7B, RBM12B, OLA1, BLOC1S5-TXNDC5, CALM1, RAB13, ABCB1, ACSF3, GARNL3, TRAPPC3L, NTNG2, NFU1, UNCX, UBE2F-SCLY, NSG2, NCKAP1, TRIM59,
NUCB2, DEPDC1, ZCCHC8, TBC1D32, PRRC2A, PHC3, MAP3K5, LARS2, TRAPPC11, AHCYL2, TLE4, MB, MEGF10, SNX16, SRBD1, FRA10AC1, ADGRA3, MPND, RUNDC1, MTSS1, TMEM232, PCM1, CCBE1, DCTN3, KCNMB2,
SORCS1, ANAPC11, METTL6, ALG8, VIM, HAS2, ANKRD11, ASB15, ANKAR, HMGXB4, LIMA1, PLXNC1, HIPK1, CDK12, OLFML1, CLSTN3, ADGB, HESX1, BRD4, LRIF1, FIP1L1, RNFT2, SLCO1B7, NME7, YWHAE,
ATP8A1, ASL, SLC1A5, CDC37, PCGF1, NR2C1, OAZ3, SIRT1, ZNF691, LYRM7, MAGI1, PHF21B, CCDC83, POT1, TTC29, KCNJ16, PUM1, TLR7, LRBA, UBE2D1, OTUD3, TAAR8, IPO11, JAM3, LCMT1,
CEP295, TMIGD3, SHKBP1, MSRA, DECR1, COPS4, COX7A2L, AOAH, SVIP, C3orf80, GOLGA8B, EPHA5, ZEB2, BAZ2B, IMPG2, SLC22A8, ELF2, TRA2B, CEP170, NTNG1, CEP41, DNAJC13, NDUFS4, ARHGEF33, LGALS3BP,
PIGT, POU6F2, ABHD16A, XRCC5, KRIT1, TMEM207, DNAAF9, NSD3, CTIF, SMARCE1, ERICH3, C6, TM9SF2, MRPL9, PCNP, LRP6, ABCA9, ZNF841, SMR3A, FNIP2, ENO3, TBX3, ANGPTL5, PRDM4, SPEG,
SCN8A, PROSER1, PMEPA1, DORIP1, LMO3, PLEKHA2, BMP7, PCDH7, TBC1D1, SRSF2, RBM8A, SKIC2, CCDC186, XPOT, TASOR, FKRP, USP34, SNX2, IL15, VPS33B, TBC1D4, ABI2, PLA2G6, CRYGS, CCNDBP1,
TUBA1A, CYLD, BRINP2, CKAP2, COQ10B, STMN2, IDS, EHMT2, TSLIG3B, LMNTD1, JUNB, SMC4, PRKG1, LYN, PTPRM, MRPS30, ZNF548, DHX32, POP4, GEM, SLC43A1, GAP43, ERI3, TTLL6, SGTB,
DCAF15, NCAPG, GCNT2, TDRD3, ITK, RXRG, CAMK1G, PPP1R21, POM121, YJU2B, UMPS, NUP205, SUPT3H, FLCN, SAMD11, SAE1, COX6A1, NANOS1, VPS45, OXR1, P2RX6, DAD1, ZNF37A, DYSF, FADS2,
BUB1B, WDR53, PDC, USP33, GOT1, TMEM132A, PRKAR1A, RALGAPA2, ZNF766, ACYP1, UBB, TLX2, PDGFRB, RTN4R, LRMDA, LASP1NB, TMEM72, WHR1, NRM, EPB41L5, ABCA5, TSC2, RPL27A, PAAF1, UBE2F,
ZMAT2, SLC25A26, NMUR2, USP9X, FAM218A, CEP57, PPIP5K2, CFTR, POU2F1, PIGB, ZNF555, LMBR1, C5, CAMTA2, CD274, CCT6A, HNRNPH3, CNIH1, FAM13C, ZNF254, LAMA3, CHN1, TMEM225B, OR13A1, PDP1,
KNTC1, SPAG16, CRNKL1, TRPC4AP, ACAD8, ZNF853, SLCO1B3, TLL2, ZC3H7B, IL7, DLX6, CNTN1, DXO, AGFG2, CRTC3, TRADD, ANKRD54, LRRIQ1, CEP70, FAIM, ITCH, NUP37, LURAP1L, ZNF491, FGL1,
NOSIP, PCYOX1L, MS4A18, PSMB1, MASTL, GPHN, HELB, COG3, CD163, PSMD1, NMNAT3, BANK1, APBB2, SLC16A1, CC2D2A, ARMC1, ZNF296, UQCRB, SLC39A10, TMEM41B, TTI2, FAM169A, EZH2, ZCCHC7, WDR26,
NUP214, SPINK5, JAGN1, BRMS1L, RPE, FTO, RRAGA, MR1, KDM4C, CCDC68, NT5DC2, STRADA, RASA1, PSMA7, ACTB, ABAT, TLN2, PRPF38A, IFNA14, SMIM20, MRPL42, TPD52, DDHD2, SOHLH2, DHRS2,
WDR47, PAK6, SMR3B, CDK5RAP2, ZMYND11, MYL1, RPGR, TMEM165, TANC2, PACSIN2, SLC19A4P, BBS9, NUP35, SNX27, CANX, LPGAT1, YIPF4, ZFP64, EYA2, SMCHD1, PPP2R1B, SPTLC2, TERB2, CCDC149, SAV1,
COMMD4, RPS13, CTNNAL1, EMG1, ACBD5, GRAP2, UVRAG, PRR4, AGO2, HYCC2, MAST2, GABRG1, SPATA13, TGIF1, ZNG1E, TTC14, USP1, KRT15, MRPS23, GPAM, TRIM69, LMNA, HDDC2, AP3M2, ELAC2,
MYOG, H1-4, BPTF, DHX9, PLEKHH3, C1QA, CENPK, WDTC1, SLC12A6, ZNF337, FGF19, POLR1H, H2BC5, SPPL2A, CCDC39, NR1D2, ACADS, BMP5, SLC18B1, GLRX5, RNF32, ZMPSTE24, ATP11B, ATM, COL1A2,
ID2, BCAS3, LRRC70, AFG1L, EVI2A, RPL6, H2AC6, TMEM62, EDIL3, LRRC4B, POLD3, TTC8, B4GALT4, RAP1B, SLC17A3, ERI1, TAFA2, MAD2L1, CPA3, TXNRD1, HGS, OR52N4, ASPH, CCT3, MCOLN3,
SLC9B2, TRIR, ZNF641, NLK, MBNL1, KY, TRAJ23, ADPGK, MLF2, NPAT, SUV39H2, SLC7A6, IKZF2, HSPA6, AACS, LBHD1, ROBO1, KIF2A, PALLD, MEIS1, MYBL1, BTRC, MMP20, FMO4, OR5F1,
RAB27B, SPTBN1, MLEC, ATP2A3, RBM45, TRAV29DV5, MTMR2, RANBP17, SDF2L1, PCNX2, SENP2, DNAH17, DHRS7, RAB3GAP2, HOXD9, ANKRD28, TASP1, POLQ, TNFRSF19, PLRG1, PSMB5, RSRC1, MAT2B, MDC1, FAM217B,
ARL14EP, AKIRIN2, SMIM7, PCDH12, KCTD9, PLCG1, HHLA2, GTF2IRD1, DLG2, SMARCA2, CSGALNACT1, UBP1, NRXN1, PDS5B, HHAT, TLE6, TTC7A, TSTD3P, SMYD4, UBE2V1, CD163L1, CBFA2T2, CSTF3, CLIP1, FBXO7,
ITGAV, DYNC1I2, PIK3C2A, CDC42EP4, LPCAT2, MAP4K3, BRD7, TMEM108, AMPD2, MRO, RAB31, FIBIN, RPUSD2, ZNF267, TSNAX, POC5, F11R, VWA2, RFPL3S, CTDSPL, ZNF669, PRIM2, ZNF384, ANKS1B, PIK3R4,
API5, ZNF382, SLC60A2, SPMAP2L, CLIP4, MACROH2A2, LRRIQ3, TNIK, UBOX5, DCX, SMAD9, DLG4, CADM1, THRB, MAPK8, GAD1, TDRD15, LIX1, NPR1, SLC35G2, EFR3B, MAML3, MYB, SPCS3, SFPQ,
SLAIN2, ADRA1A, MED18, OR7D4, EXOC4, ERAP1, FAM217A, DTNA, BLTP3B, NDRG3, LAMTOR1, LMO1, RETREG3, PAG1, TAF5, C14orf39, A2M, DNAAF3, COL6A3, ABHD12, SIX2, ST6GAL1, SLFN11, INTS8, ABHD17C,
KRT24, EXOSC9, MFSD11, KLF9, ZNF749, C3orf38, CCNL1, LMBR1L, PLD5, ZNF217, PHACTR1, ATG4C, COMMD3-BMI1, SEPTIN11, CNTD1, TRAJ21, CRABP2, PLSCR5, BCL2L2, HPGD, PEF1, CFAP61, CSTPP1, SLC2A9, BPHL,
ERAP2, CHAF1A, G3BP2, FAT1, ACER3, MYLK4, TRMO, BEX1, POLE2, C8orf76, APC, SYNJ1, KLRC1, TRPM1, MBNL3, ATG12, NPLOC4, POU4F1, PEX7, ODAD2, ST7, C19orf38, CRADD, RFPL4A, DSE,
RIIAD1, CDKAL1, LIPN, MRS2, ACADM, MUSK, MITD1, OBI1, EVI5, TMEM178B, ARHGAP26, ACTR10, DNAJC11, PHB1, CFAP97, NEO1, DHRS9, DENR, MAEL, RPL7, OGFRL1, CMKLR2, CD302, FLNB, DDX42,
LDHA, IL6ST, YLPM1, RUNX1T1, CYLC2, BOD1, STAT3, ESR1, PAK1, RGS8, C12orf76, IL23R, HYAL4, C4orf33, PTPRQ, PRRC2C, ZFPM2, HSPA4L, DGKB, GNB1, MRPS25, KRT10, PLS1, ETFRF1, BACH2,
FGGY, IL13RA2, MADD, CNGA3, OR10A7, SAMD13, LEMD1, PICK1, INPPL1, AFF3, SEL1L, PCSK4, ZNF695, HFE, ERGIC1, LCORL, NOLC1, SPAG1, BTF3, ABCB8, CLCN3, CD96, KMT2C, MCRS1, CRYZL1,
AGMO, PPARGC1A, DTNB, ATP6V1G2, SLC33A1, N4BP2L2, DZIP1, SUN3, TRAV6, PPP1CB, ACTR3B, SNRNP25, SLC10A4, HERC3, RCC2, WDR55, WIPF2, TRMT11, TFAP2B, VAPB, HSPA2, C9orf40, GRHL3, MRPL48, SH3D19,
FAM81B, IGLJ2, EZH1, VPS26C, LRTOMT, ATP9B, SPAST, ADAM20, PRTG, PARP6, ATP5PF, TAF7L, GPRC5A, FABP6, RIPOR3, CLEC17A, COX7B2, TMEM79, IFT80, TRIM37, CWH43, ROBO2, KLHL28, GLS, LGALS8,
FHAD1, OARD1, SPICE1, HTR2A, EDNRB, AKT2, BRD3OS, DPF3, IGF2BP3, CLK1, CNTN4, NDUFAF8, HERPUD1, SEC63, BRWD1, RBM39, PPP1R42, ADD3, ITSN1, PDS5A, NIPSNAP3A, CNPY2, ACACA, MARCKS, CEP290,
WWOX, NT5DC3, CFAP20DC, SUB1, FKTN, C11orf96, GRK6, DNM3, SBNO1, CCNY, ASPM, PPP2CB, PCK2, NCOA2, SHANK2, ZNF358, KRTAP1-3, SMAD6, TRIM43B, MMACHC, ZFP69B, GMFB, VKORC1, PIGA, DDHD1,
PTPRD, MAB21L1, CARD8, HADHB, TRAJ56, USH2A, ZC2HC1C, ELMO1, POLR3K, VRK1, NCAM2, CCT6B, INTS9, METTL9, PTPRT, OTOR, WDPCP, HAND2, PDLIM3, HMG20A, CABYR, SKIC3, GADL1, CD2BP2, JAG1,
SYNPR, SNRPC, PTEN, DET1, SUN1, CLEC1B, ZC3H12C, PAPOLA, LARP1B, NXN, ZFP36L1, LDB2, PSIP1, TTC17, SMG6, PCBP3, EIF3J, RAB4B, TRBV6-5, METTL2A, MTARC1, GATA2, ANKDD1B, ATXN10, MFSD8,
TMEM237, SLC17A5, CYTH2, TNS1, UBAC1, GPR137C, COL14A1, SLC6A20, TBR1, BTN3A2, CSF3R, GIGYF2, SNTG2, DNAJC7, PPP2R3A, NANS, VEGFC, SPANXN3, TRAJ20, FITM2, STK33, GALM, C19orf48P, FNDC3B, TRIM9,
ZNF730, PCDHB7, PCDHB4, ATP6V0D2, UBR3, DHRS12, PSKH2, VPS13B, TPK1, VTCN1, CELF2, ZNF668, SYNRG, APBA2, CHMP3, TNRC6A, CREB3L2, YPEL2, NEK7, NCALD, STK38, CENPC, GIMAP5, TTC4, ANO6,
DTHD1, IL22, DLAT, SSU72L6, PRRC2B, CAD, TUBAL3, DIS3L, ASB6, CAV2, ZNF235, RHBDD1, COMMD6, RNF13, TMEM222, ITGA9, SREBF1, ADD1, MAPKAPK5, CCDC190, COX7B, PLEKHA5, SLC4A5, TTC12, CCDC59,
VPS35L, ANKMY2, KARS1, RNF20, JAK1, CKAP5, NEIL1, ZNHIT6, GSPT1, ANKFN1, NFIA, MYH3, PRMT9, ZNF444, FAF1, NKTR, ARHGAP18, SYT4, NME4, ALG10B, EP300, NAV1, POMGNT2, TMEM167B, ARID4A,
ZNRF2, SLC25A3, NXT1, CDK5, PNPLA6, EXOSC8, ATXN2L, TXK, PPP6R3, UBE3C, CCDC172, HSD17B12, RTCB, WBP11, PSMD3, KIAA0586, WLS, ANAPC1, CEP85L, SLC30A9, TYW1, CXXC1, ENAH, CTAGE1, SULT6B1,
OR2A25, HSP90B1, TAS2R8, HSPA4, NFKBIA, ABHD12B, CRB1, REDIC1, OPTN, FRG2C, RPS6KB1, ATP6V0D1, ARNT, GBE1, TMEM258, HCAR1, CLVS2, EIF4G3, AKAP17A, SHQ1, PCYT1A, ITGA3, FANCI, VAMP4, THAP2,
DCT, NBEAL1, CSNK1A1, KRT10-AS1, PUS7L, TFAP4, DTL, SVOPL, MTREX, PPP4R3A, USP40, TMEM139, NSMCE2, FN1, FAR2, CPSF7, PLCXD2, TEC, SLC39A7, GATAD1, PRPH, LIAS, CNOT1, ANKS1A, PCDHA9,
TTC28, IFRD1, UNC13C, EGLN3, SLC2A2, LOXHD1, CFAP44, PDZRN4, UBQLN4, G2E3, GSTO2, SLC22A15, FOXB1, UBE2W, HIF1AN, SFI1, TBK1, CHSY1, MSANTD4, KDM6A, OSTN, SLC39A8, SMAD5, SPAG7, TLR1,
H2AC11, SKI, TMEM255B, RILPL1, AVIL, ACP3, KLHL8, STEAP1B, ZNF84, ERICH6, LGR5, RHBG, CD200R1L, DNAH14, GEN1, TBX2, AFDN, CHRAC1, PPP1R16B, CHP1, NCOR2, PIBF1, PLAG1, GLO1, ZNF566,
COPS8, SYT1, ZFYVE16, CFAP47, SLC31A2, CPNE8, BCL2, BCLAF1, TNRC6B, FUBP1, SEMA6A, DAZAP2, DDX23, KIF2C, CHCHD5, SKIDA1, ODF1, BAX, PARN, CDK15, XRN1, ATAD3B, WDR35, PHF3, RPS14,
SIK2, ZFP69, TRBV6-7, THSD7B, HDAC7, ADGRG7, ATF6, FAM110B, UBTF, LARP7, MSANTD2, GIMAP2, ZNF625-ZNF20, SGO2, SH3GLB1, ACAD10, SCHIP1, TMX3, HIRIP3, SPIRE2, USP47, TDP1, TYRP1, STON2, GREB1L,
SPAG9, PRND, TRAPPC9, C10orf143, CFAP107, ZACN, PPEF2, COX17, TOP2B, RPTOR, AGR3, RFPL4B, CHRNA7, PEAK1, TCF7L2, PSTK, HBEGF, OXCT1, ZMYND8, AZI2, SLC25A38, ACTL6A, IKZF4, TOM1L1, MECOM,
MDGA2, H3-3A, TLCD4, CCDC15, SLIRP, USP15, PSMA2, DCTPP1, BCAR3, SPINT2, MAP2, MED23, PAM, AGAP3, TOX2, TRAJ57, MAB21L3, NCF2, PSMC6, PRKAG1, MRPS11, EVA1A, HECA, PAXIP1, WASHC4,
PIAS3, KRTAP3-3, DCAF1, KLHDC3, FZD2, PHF12, MIR1915HG, SLC9D1, ZNF584, ALKBH5, DAGLB, LOC100505841, SPDL1, LRP1B, FOXN3, FYN, GJC1, LITAF, TYW1B, CRLS1, DDX52, MLST8, INPP4B, OSGEP, PPP6R2,
GULP1, EIF2A, CTTNBP2, SAMD9L, ABCB5, INSYN2B, PIGBOS1, FH, DEFB112, KCNN3, KCNK1, BLTP1, SMAD7, TRIML1, EPHA7, ZNF770, HMGCS1, UGT2B11, PKIB, ARSK, SPMIP2, MTMR1, RNF19A, IFIT2, FAM177B,
LRRC4C, CLVS1, DTD2, PFN2, DMXL1, ARIH1, TRAJ26, CLEC16A, RARG, PRCD, NOB1, OR2AT4, CWF19L1, ZPBP, JMJD1C, TXN2, MMAB, WWP1, OR10AG1, SF3B3, PNLIPRP3, EHBP1, TSACC, KRT71, MED6,
TG, MBLAC2, ECE1, TRIP11, YJU2, BCAS2, LRP4, SNAP91, SYNE1, SLC6A14, TSLIG1, CDH11, ANAPC7, ALOXE3, TNNI3K, CALB1, BSG, MPDZ, MRPL22, TRBV30, ZNF699, CCDC81, ZNF532, HLA-DPA1, CSRP1,
C8orf48, MDH1, SVIL, DPH5, ZC4H2, KCNMB4, RALGAPA1, RNF24, RBBP4, RPS6, RAG2, MTF2, RAB5B, KIAA0319L, SAC3D1, POMP, DHX57, MEF2D, CDH6, RPL11, GATM, RBMS3, CTXN2, PGAP1, HSPA9,
ACOT13, UBASH3B, ZNF830, CAPZA1, SSPN, SPRYD3, CHRDL2, POLR3G, CNOT10, BCL2L12, ATXN7L3B, TGFB1, NTRK3, SOSTDC1, LUC7L3, SHPRH, SORBS2, CCSER1, CLDN1, OGDHL, MEIOC, OR5AP2, NTHL1, SERTAD2, PITHD1,
SLC25A11, PARP12, TPD52L1, TMEM43, SOX5, TBC1D23, FAM220A, BFSP2, USP7, ACBD3, ZNF223, GMDS, RIMS2, SLC38A2, RAP2B, RNF150, SSBP3, RPL39L, SV2C, KIAA0753, RGS6, WDFY4, HIVEP1, OPA3, INTS12,
TBCEL, NUMA1, OSBPL9, B3GNT2, MFF, KPNA2, ITPR2, SELL, KTI12, TGDS, CASP2, MOAP1, MYO1B, SRGAP2, ZDHHC20, GET3, CCDC178, SLC26A6, CACNA2D1, FMN1, FUNDC2, LRRC58, MIPEP, NTM, TMEM230,
CEP152, PPM1E, XPNPEP2, MAP3K15, TRMT9B, CREBL2, ZNF764, HELLS, SDHAF2, ZNF546, KCNIP4, SLC1A3, GALK2, TRIM13, NPHP3, GOLGA4, PDCL, ENOX2, PRRG2, FGD4, CFAP69, PTPRN, EPC1, PPP1R12A, WASF1,
SAMD8, PLA2G4C, IER2, SUSD6, H2BC4, TDP2, RLN1, TAGLN3, RABEP2, F11, TMEM138, SLIT3, NELFCD, TOMM40, KRT81, GASK1B, CASP9, XPR1, UFC1, CDKL3, AKTIP, NCAPD2, GPN2, COQ5, UNC5A,
ANGPT1, ELOVL6, KYNU, ANKUB1, HNRNPR, TMEM192, ALDH1A2, KDM1A, DNMT1, OR4C46, DST, ATP13A3, PLGRKT, MICU2, HDAC9, GLRX2, WDR49, EML4, PRKCI, SRI, NT5C3A, CRYAB, GYG1, PLCB1, ALKAL1,
FNDC7, GPR22, COL28A1, ZNF343, DDX10, CHMP6, MNT, SLC25A13, PHKB, ZNF284, SH3KBP1, CNOT3, CEPT1, EGLN1, SLC3A1, SLC25A44, TMEM39B, PHLPP1, RPL9, GADD45A, CTNNB1, PCDHGA9, SEC24D, ICA1, ZSCAN30,
SHB, RSF1, U2SURP, LRFN5, RAF1, LRRC23, NUP155, ANKRD18B, TBXAS1, NELL2, DCP2, ARIH2OS, ANGPTL6, B3GALT2, FOXM1, ZMYND10, ACSL1, LPAR6, EVI2B, TTLL12, PPIG, CDC42SE1, ZDHHC17, ANXA13, SPG7,
ZNF644, PAQR9, OGA, POLR2K, PPP4R1, MRPL38, ACOT8, MGA, ADH5, GALNT1, CD320, SRP9, PLA1A, BZW2, CCDC73, OTX1, PSMG4, GNG2, TMEM205, PCDHGB5, HIBCH, DELE1, CEP112, LRRC69, C6orf163
